Relations of Homo sapiens ACP5 in curated interaction databases, through Pathway Commons

ACP5 interacts with CALR (BioGRID) [PMID 27432908]; CANX (BioGRID) [PMID 27432908]; CIZ1 (IntAct/BioGRID) [PMID 26186194, 28514442, 33961781]; CLGN (BioGRID) [PMID 27432908]; COA7 (BioGRID) [PMID 27432908]; EGR2 (IntAct/BioGRID/HPRD) [PMID 16169070]; GANAB (BioGRID) [PMID 27432908]; GPC4 (HPRD) [PMID 12009023]; HSD17B7 (IntAct/BioGRID) [PMID 26186194, 28514442, 33961781]; HSPA5 (BioGRID) [PMID 26186194, 33961781]; IGF2R (BioGRID) [PMID 33961781]; KLHL15 (IntAct/BioGRID) [PMID 26186194, 28514442, 33961781]; MAPK9 (IntAct/BioGRID/HPRD) [PMID 16169070]; NGLY1 (BioGRID) [PMID 27432908]; OGFOD3 (BioGRID) [PMID 33961781]; OS9 (BioGRID) [PMID 27432908]; P4HB (BioGRID) [PMID 27432908]; PDCD5 (IntAct/BioGRID/HPRD) [PMID 16169070]; PDIA3 (BioGRID) [PMID 27432908]; PPP2CB (IntAct/BioGRID) [PMID 21900206]; RPA2 (IntAct/BioGRID/HPRD) [PMID 16169070]; SDF4 (BioGRID) [PMID 27432908]; SEL1L (BioGRID) [PMID 27432908]; SELENOF (BioGRID) [PMID 27432908]; SLC35F6 (IntAct/BioGRID/HPRD) [PMID 16169070].
ACP5 interacts with SNRNP40 (IntAct/HPRD) [PMID 16169070]; SPP1 (HPRD) [PMID 8195113]; TAS2R14 (BioGRID) [PMID 33961781]; TNFSF10 (IntAct/BioGRID/HPRD) [PMID 16169070]; UGGT1 (BioGRID) [PMID 27432908]; ZBTB16 (IntAct/HPRD) [PMID 16169070]; ZSCAN26 (BioGRID) [PMID 33961781].